Set: cell division variant
Species: Caenorhabditis elegans
Database: WormEnrichr library Phenotype AutoRIF
Set type: genes linked to the term through PubMed papers that mention both

Genes (12):
- knl-1 (Outer kinetochore KNL1 complex subunit knl-1)
- htas-1 (Histone H2A)
- sep-1 (Separin homolog sep-1)
- cpar-1 (Histone H3-like centromeric protein cpar-1)
- him-10 (Kinetochore protein Nuf2 homolog)
- his-71 (Histone H3.3 type 1)
- htz-1 (Histone H2A.V)
- hcp-3 (Histone H3-like centromeric protein hcp-3)
- his-72 (Histone H3.3 type 2)
- mak-2 (MAP kinase-activated protein kinase mak-2)
- rpm-1 (E3 ubiquitin-protein ligase rpm-1)
- cdc-25.1 (M-phase inducer phosphatase cdc-25.1)
